Organism: Xenopus tropicalis
Source: Alliance of Genome Resources disease annotations
Further genes annotated only to more specific terms: 460
Evidence codes: IEA electronic annotation

Associated genes (28):
- app (amyloid beta precursor protein): implicated via orthology, IEA based on APP (Hsa)
- ccna1 (cyclin A1): implicated via orthology, IEA based on CycA (Dme)
- ccna2 (cyclin A2): implicated via orthology, IEA based on CycA (Dme)
- cd2ap (CD2-associated protein): implicated via orthology, IEA based on cindr (Dme)
- cdk1 (cyclin-dependent kinase 1): implicated via orthology, IEA based on Cdk1 (Dme)
- cdkn1b (cyclin-dependent kinase inhibitor 1B (p27, Kip1)): implicated via orthology, IEA based on dap (Dme)
- cdknx (cyclin-dependent kinase inhibitor xic1): implicated via orthology, IEA based on dap (Dme)
- dst (dystonin): implicated via orthology, IEA based on shot (Dme)
- enah (ENAH, actin regulator): implicated via orthology, IEA based on unc-34 (Cel)
- evl (Enah/Vasp-like): implicated via orthology, IEA based on unc-34 (Cel)
- hap1 (huntingtin-associated protein 1): implicated via orthology, IEA based on milt (Dme)
- LOC100495047 (microtubule-actin cross-linking factor 1): implicated via orthology, IEA based on shot (Dme)
- macf1 (microtubule actin crosslinking factor 1): implicated via orthology, IEA based on shot (Dme)
- map4 (microtubule associated protein 4): implicated via orthology, IEA based on ptl-1 (Cel)
- mapt (microtubule associated protein tau): marker via orthology, IEA based on MAPT (Hsa) | implicated via orthology, IEA based on MAPT (Hsa), Mapt (Rno), ptl-1 (Cel), tau (Dme)
- rapgef3 (Rap guanine nucleotide exchange factor 3): implicated via orthology, IEA based on RAPGEF3 (Hsa)
- rbl1 (retinoblastoma-like 1): implicated via orthology, IEA based on Rbf (Dme)
- rbl2 (retinoblastoma-like 2): implicated via orthology, IEA based on Rbf (Dme)
- reep1 (receptor accessory protein 1): implicated via orthology, IEA based on ReepA (Dme)
- reep2 (receptor accessory protein 2): implicated via orthology, IEA based on ReepA (Dme)
- reep3 (receptor accessory protein 3): implicated via orthology, IEA based on ReepA (Dme)
- reep4 (receptor accessory protein 4): implicated via orthology, IEA based on ReepA (Dme)
- sh3d21 (SH3 domain containing 21): implicated via orthology, IEA based on cindr (Dme)
- sh3kbp1 (SH3-domain kinase binding protein 1): implicated via orthology, IEA based on cindr (Dme)
- snrpb (small nuclear ribonucleoprotein polypeptides B and B1): implicated via orthology, IEA based on SmB (Dme)
- trak1 (trafficking protein, kinesin binding 1): implicated via orthology, IEA based on milt (Dme)
- trak2 (trafficking protein, kinesin binding 2): implicated via orthology, IEA based on milt (Dme)
- vasp (vasodilator stimulated phosphoprotein): implicated via orthology, IEA based on unc-34 (Cel)

Disease: tauopathy
A neurodegenerative disease that has material basis in the pathological aggregation of tau protein in so-called neurofibrillary tangles (NFT) in the human brain.
Identifier: DOID:680
Synonyms: tauopathies
Parent terms: is a neurodegenerative disease
Child terms with annotated genes: Alzheimer's disease (459); progressive supranuclear palsy (6)
